Relations of Homo sapiens STK33 in MSigDB transcription factor motif sets, through Pathway Commons

STK33 has its expression controlled by CEBPA; FOXO4; NF1; STAT5A.